Hematopoietic progenitor cell, Blood, Familial platelet disorder with a predisposition to myeloid malignancy
Homo sapiens, CellMarker 2.0

Cell Ontology: CL:0002031
Papers: RUNX-1 haploinsufficiency causes a marked deficiency of megakaryocyte-biased hematopoietic progenitor cells. Blood 2021 (PMID 33569577)
Tissue: Blood
Condition: Familial platelet disorder with a predisposition to myeloid malignancy

Marker genes (3):
- CD34 (CD34 molecule): experiment (PMID 33569577)
- GYPA (glycophorin A (MNS blood group)): reported as CD235a; experiment (PMID 33569577)
- ITGA2B (integrin subunit alpha 2b): reported as CD41; experiment (PMID 33569577)
